GO term: MAD1 complex
Species: Macaca mulatta
Database: Gene Ontology annotations
Description: A protein complex involved in the assembly of the mitotic checkpoint complex that in turn inhibits the anaphase promoting complex/cyclosome (APC/C).
Identifier: GO:1990706
Synonyms: MAD1 homodimer
Parent terms: is a protein-containing complex
Aspect: cellular component
Evidence codes: IEA electronic annotation

Genes annotated directly (1):
- MAD1L1 (mitotic arrest deficient 1 like 1): part of, IEA
